# DG-75

Organism: Homo sapiens
Source: Harmonizome dataset Sanger Dependency Map Cancer Cell Line Proteomics
Set type: cell line
Association: gene-cell line associations by differential expression of genes across cell lines
Measurement: protein expression by mass spectrometry

cell line derived from Burkitt's Lymphoma Metastasis (Cell Model Passports, SIDM00948)

Higher abundance (99):
PGM2, TJP1, UBE2S, ACO1, RBM15B, CNDP2, SYF2, PCBP1, PXK, PPP1R13L, DCK, GINS4, PADI3, SERPINB9, IFNAR1, MED4, RNF113A, SRRM1, PSAT1, PFAS, HSP90AA4P, AREG, RBBP4, POLE3, CLUH,
PHAX, TXNL1, SHOC2, BAIAP2L1, EIF1, LIG1, C1orf52, EMC3, STK4, YBX1, SERPINB6, CENPH, ZC3H6, CDV3, ZNF593, SLBP, SMNDC1, GINS2, POMP, DUT, NKAP, ANAPC5, BRMS1, ANKRD13A, METAP2,
SUPT4H1, RPIA, POLR2L, NPM3, PEX5, SRSF11, POLR2M, NCAPH, HDDC2, PQBP1, PCBP2, SWAP70, COPD2, STMN3, NFRKB, BTBD8, SCAF1, FAM32A, MRFAP1, PBK, LACTB, CSK, ADI1, ARAP1, RBM17,
GINS3, ID3, PSMG2, CDK18, GRHPR, TOMM34, PPP6R1, NFATC2, GTF2B, TERF2IP, ASNS, MKI67, UBQLN1, MCL1, AK6, POLE4, UBAP2, EZR, HK2, SMC2, ELAC2, ELF1, POU2F1, NFATC1

Lower abundance (99):
- ZNF579 (zinc finger protein 579)
- ST14 (ST14 transmembrane serine protease matriptase)
- MTX1 (metaxin 1)
- RCN2 (reticulocalbin 2)
- RAB1A (RAB1A, member RAS oncogene family)
- NIPSNAP1 (nipsnap homolog 1)
- ARFIP2 (ARF interacting protein 2)
- ERLIN2 (ER lipid raft associated 2)
- TMCO1 (transmembrane and coiled-coil domains 1)
- HEXIM1 (HEXIM P-TEFb complex subunit 1)
- PLGRKT (plasminogen receptor with a C-terminal lysine)
- NT5C3A (5'-nucleotidase, cytosolic IIIA)
- HDAC2 (histone deacetylase 2)
- LOC105369582
- TMEM132A (transmembrane protein 132A)
- NDUFAF3 (NADH:ubiquinone oxidoreductase complex assembly factor 3)
- ZBTB48 (zinc finger and BTB domain containing 48)
- GNA13 (G protein subunit alpha 13)
- GLB1 (galactosidase beta 1)
- RABL3 (RAB, member of RAS oncogene family like 3)
- SACM1L (SAC1 like phosphatidylinositide phosphatase)
- DDOST (dolichyl-diphosphooligosaccharide--protein glycosyltransferase non-catalytic subunit)
- LOC105377329 (uncharacterized LOC105377329)
- PHRF1 (PHD and ring finger domains 1)
- SCARB2 (scavenger receptor class B member 2)
- SLC12A7 (solute carrier family 12 member 7)
- AHCTF1 (AT-hook containing transcription factor 1)
- MRPL38 (mitochondrial ribosomal protein L38)
- CEBPZ (CCAAT enhancer binding protein zeta)
- PLD2 (phospholipase D2)
- CPNE8 (copine 8)
- ADAM15 (ADAM metallopeptidase domain 15)
- CLGN (calmegin)
- RPN2 (ribophorin II)
- ATRX (ATRX chromatin remodeler)
- MECP2 (methyl-CpG binding protein 2)
- SEC23A (SEC23 homolog A, COPII component)
- STT3B (STT3 oligosaccharyltransferase complex catalytic subunit B)
- TMED9 (transmembrane p24 trafficking protein 9)
- NCLN (nicalin)
- SETDB1 (SET domain bifurcated histone lysine methyltransferase 1)
- MIA3 (MIA SH3 domain ER export factor 3)
- ACSS1 (acyl-CoA synthetase short chain family member 1)
- SPTLC1 (serine palmitoyltransferase long chain base subunit 1)
- SLC25A13 (solute carrier family 25 member 13)
- CHD7 (chromodomain helicase DNA binding protein 7)
- CORO1B (coronin 1B)
- CTSZ (cathepsin Z)
- RTN4 (reticulon 4)
- SCYL2 (SCY1 like pseudokinase 2)
- IDH2 (isocitrate dehydrogenase (NADP(+)) 2)
- FAM3C (FAM3 metabolism regulating signaling molecule C)
- MRPL20 (mitochondrial ribosomal protein L20)
- DEK (DEK proto-oncogene)
- LAMTOR1 (late endosomal/lysosomal adaptor, MAPK and MTOR activator 1)
- SNX4 (sorting nexin 4)
- IARS2 (isoleucyl-tRNA synthetase 2, mitochondrial)
- POFUT1 (protein O-fucosyltransferase 1)
- CERS2 (ceramide synthase 2)
- MRPL49 (mitochondrial ribosomal protein L49)
- HADHB (hydroxyacyl-CoA dehydrogenase trifunctional multienzyme complex subunit beta)
- MAVS (mitochondrial antiviral signaling protein)
- SLC25A4 (solute carrier family 25 member 4)
- RAB5B (RAB5B, member RAS oncogene family)
- HAGH (hydroxyacylglutathione hydrolase)
- MFF (mitochondrial fission factor)
- DDX3X (DEAD-box helicase 3 X-linked)
- JUP (junction plakoglobin)
- CNOT10 (CCR4-NOT transcription complex subunit 10)
- UGGT1 (UDP-glucose glycoprotein glucosyltransferase 1)
- CIB1 (calcium and integrin binding 1)
- PDZD11 (PDZ domain containing 11)
- ATL3 (atlastin GTPase 3)
- MRPL17 (mitochondrial ribosomal protein L17)
- LOC105375357
- S100A10 (S100 calcium binding protein A10)
- MCTP1 (multiple C2 and transmembrane domain containing 1)
- NDUFB5 (NADH:ubiquinone oxidoreductase subunit B5)
- AHCYL2 (adenosylhomocysteinase like 2)
- COG8 (component of oligomeric golgi complex 8)
- C2CD2 (C2 calcium dependent domain containing 2)
- ACSL1 (acyl-CoA synthetase long chain family member 1)
- LAMTOR3 (late endosomal/lysosomal adaptor, MAPK and MTOR activator 3)
- MRPL3 (mitochondrial ribosomal protein L3)
- STRN (striatin)
- VPS52 (VPS52 subunit of GARP complex)
- TMED1 (transmembrane p24 trafficking protein 1)
- NDUFS4 (NADH:ubiquinone oxidoreductase subunit S4)
- TAGLN3 (transgelin 3)
- ALDH1A2 (aldehyde dehydrogenase 1 family member A2)
- SPG7 (SPG7 matrix AAA peptidase subunit, paraplegin)
- SLC9D1 (solute carrier family 9 member D1)
- RAB2A (RAB2A, member RAS oncogene family)
- NT5C (5', 3'-nucleotidase, cytosolic)
- CDKAL1 (CDKAL1 threonylcarbamoyladenosine tRNA methylthiotransferase)
- SPCS3 (signal peptidase complex subunit 3)
- TOR1AIP1 (torsin 1A interacting protein 1)
- GFM1 (G elongation factor mitochondrial 1)
- ATP6V0A1 (ATPase H+ transporting V0 subunit a1)

Link: https://cellmodelpassports.sanger.ac.uk/passports/SIDM00948
